GO term: vitamin D receptor signaling pathway
Species: Xenopus laevis
Database: Gene Ontology annotations
Description: A nuclear receptor-mediated signaling pathway initiated by vitamin D binding to an intracellular receptor of the nuclear receptor protein family, and ending with regulation of a downstream cellular process, e.g. transcription.
Identifier: GO:0070561
Synonyms: intracellular vitamin D receptor signaling pathway; nuclear receptor-mediated vitamin D signaling pathway; VDR signaling pathway; vitamin D receptor signalling pathway
Parent terms: is a hormone-mediated signaling pathway; is a nuclear receptor-mediated signaling pathway; part of cellular response to vitamin D
Aspect: biological process
Evidence codes: ISS sequence or structural similarity

Genes annotated directly (1):
- vdr.S (vitamin D receptor S homeolog): acts upstream of or within, ISS
